Organism: Homo sapiens
Source: Enrichr library PFOCR Pathways 2023
Set type: genes read from a pathway figure of a published paper
Resource: https://pfocr.wikipathways.org/

Genes (12):
- BAD (BCL2 associated agonist of cell death)
- IGF1 (insulin like growth factor 1)
- IGF1R (insulin like growth factor 1 receptor)
- IGF2 (insulin like growth factor 2)
- IGFBP2 (insulin like growth factor binding protein 2)
- IGFBP3 (insulin like growth factor binding protein 3)
- IGFBP7 (insulin like growth factor binding protein 7)
- IRS1 (insulin receptor substrate 1)
- IRS2 (insulin receptor substrate 2)
- M6PR (mannose-6-phosphate receptor, cation dependent)
- MAK (male germ cell associated kinase)
- MTOR (mechanistic target of rapamycin kinase)

Set: PMC6901991 F1
Study: PMC6901991
